# Benign neoplasm of brain and other parts of nervous system

Organism: Homo sapiens
Source: Enrichr library PheWeb 2019
Set type: genes mapped to variants associated with a trait
Resource: http://pheweb.sph.umich.edu/

Genes (24):
KRT74, NRP1, PTGR3, F13A1, SDHAF3, GSDMB, CETN3, ADAMTSL1, RIMS1, NPAP1, ERO1B, TMEM132B, TDRD15, TBX3, MSRA, KRT72, CDHR3, TLE3, ZPBP2, SH3BP1, STMN2, ORMDL3, NRG2, RBFOX1
